Organism: Homo sapiens
Source: Harmonizome dataset COMPARTMENTS Curated Protein Localization Evidence Scores
Set type: cellular component
Association: protein-cellular component associations by integrating evidence from manual literature curation
Measurement: association by literature curation

Genes (332):
GJD3, CLDN8, B4GALT1, DSG1, PANX3, PANX2, PARD6A, PARD6B, CLDN7, PTK7, CRB3, CAMSAP3, CLDN5, KAZN, CLDN4, JAML, NPHP1, NPHP4, PAK1, AQP3, STX3, RPGRIP1L, ARHGEF2, CTNNA1, RAB13,
CTNNA3, PNN, MIP, APC, CLIC4, PLEKHA7, RAP1B, PRKCZ, TEK, JUP, CTNND1, MAP2K2, JAM3, AJUBA, CDH1, NDRG1, RHOA, GJA8, PALS1, MPP7, GJA5, CDH5, ECT2, STRN, GJA4,
GJA3, SYMPK, PARD3B, RIGI, POPDC1, TENM2, NHS, CLDN1, CLDN9, KIRREL1, PTPRJ, CGN, DLG1, PTPRK, PTPRM, PTPRU, FRMPD2, HEPACAM, PGM5, EVPL, GJB4, UBN1, CDH24, FAT2, FAT1,
NHERF4, SDCCAG8, KRIT1, SCRIB, DSG2, CDC42, KIFC3, TJP3, CTNNB1, OCLN, CLDN12, TIAM1, GJB1, CLDN19, CLDN18, CLDN15, CLDN14, GJC2, CLDN17, GJC1, CLDN16, GJB5, GJB2, GJB6, GJB3,
CLMP, CLDN11, MAGI2, AQP7, BAIAP2L2, TJP1, NPHS2, PARD3, MPDZ, DSC1, DSC3, DSC2, ARHGAP17, TJP2, GJD2, CDSN, PLXDC1, PKN2, CLDN20, AMOTL1, TGFBR1, ZYX, PKP1, PKP4, PKP3,
CXADR, AMOT, EPCAM, PATJ, PKP2, AHI1, MICALL2, SIRT2, STEAP1, NRAP, CCDC85C, CNN2, VCL, PCDH1, VANGL2, PDZD2, SCN5A, COL17A1, NECTIN2, MTDH, MYO1E, SORBS1, DSP, LIN7C, CDC42BPA,
MYADM, NPHS1, CD53, HPN, CNKSR1, MAGI1, NECTIN1, OBSL1, EPB41L3, KCNA5, CLDN10, RAPGEF2, CADM1, F11R, SHROOM2, SHROOM3, CLDN22, ADGRB1, CDC42BPB, TLN2, MARVELD2, CLDN2, MARVELD3, AFDN, CASK,
AHNAK, WNK4, FGF13, TLN1, IQGAP1, PLEKHG5, ASH1L, TBCD, PODXL, CDH2, GJA1, CLDN6, SCN4B, CGNL1, VASP, AMTN, MAGI3, AKAP6, PANX1, CADM3, CLDN24, RANGRF, JAM2, YBX3, SCN1B,
TRAF4, SYNPO, ESAM, LIN7A, LIN7B, CLDN25, YWHAH, ANK3, ANK2, WNK3, SLC8A1, TJAP1, TWF1, POF1B, PARD6G, VAMP5, CLDN3, SPECC1L, IGSF5, ATP1B1, CTNNA2, IQGAP3, APP, AMOTL2, COL13A1,
PKD2, VAV1, CXCR4, SV2A, GJD4, PRKD1, ABCB11, CAMK2D, MLC1, CALB2, PACSIN2, HEG1, AQP4, PCDH12, ITGA4, FRMD4A, CCND1, LAMA1, CYTH1, SSX2IP, ACTN4, ACTN1, SH3KBP1, GJC3, SGSM3,
DAG1, ITGAL, ITGA6, LAT, NFASC, MYH9, MYH1, MYH2, CSK, ABCB4, ITGB1, CD2AP, NECTIN3, XIRP1, TMEM47, CARMIL2, SLC2A1, ADD3, DPP4, SCN1A, SPTAN1, ILK, GJA10, ZAP70, SCN2A,
GJB7, MYLK, CDH3, THEMIS, SLC5A1, NCK1, KIRREL2, CD2, ABCC2, CFL1, SGCA, PIKFYVE, PLCG1, TEC, KCNJ2, DSG4, CORO1A, TRPC6, AKT1, ACTR3, OXTR, PCDH9, STX2, RHO, DBN1,
ANKRD23, LCK, WAS, FZD4, ITK, KIT, JCAD, FRS2, DES, SKAP1, GRB2, KRT8, CDK4, PRKCH, PRKCD, PRKCG, FZD5, ARHGEF6, GJA9, DEF6, CD3E, FRMD6, TGM1, CAPZB, PTPN6,
PIK3R1, LCP2, KCNJ11, STARD10, DLG5, DLG3, FNDC1

Gene list: cell-cell junction
A cell junction that forms a connection between two cells; excludes direct cytoplasmic junctions such as ring canals. (Gene Ontology, GO_0005911)
